# rRNA primary transcript binding

Organism: Xenopus laevis
Source: Gene Ontology annotations
Aspect: molecular function
Evidence codes: IEA electronic annotation

Binding to an unprocessed ribosomal RNA transcript.

Genes annotated directly (2):
- imp4.S (IMP4, U3 small nucleolar ribonucleoprotein S homeolog): enables, IEA
- rpf1.L (ribosome production factor 1 homolog L homeolog): enables, IEA

Identifier: GO:0042134
Synonyms: pre-rRNA binding
Parent terms: is a rRNA binding
